GO term: transsulfuration
Species: Dictyostelium discoideum
Database: Gene Ontology annotations
Description: The interconversion of homocysteine and cysteine via cystathionine. In contrast with enteric bacteria and mammals, Saccharomyces cerevisiae has two transsulfuration pathways employing two separate sets of enzymes.
Identifier: GO:0019346
Synonyms: transsulphuration
Parent terms: is a homocysteine metabolic process; is a proteinogenic amino acid metabolic process
Aspect: biological process
Evidence codes: IBA biological aspect of ancestor; IEA electronic annotation

Genes annotated directly (2):
- cysA (cystathionine gamma-lyase): involved in, IEA; IBA
- DDB_G0282867 (hypothetical protein): involved in, IEA
